Structure: periderm
Species: Mus musculus
Database: Alliance of Genome Resources curated wild-type expression
Identifier: EMAPA:38013
Parent terms: part of surface ectoderm; part of epidermis
Aspect: anatomical structure

Genes expressed here (34):
- Irf6 (interferon regulatory factor 6): (TS21, RNA in situ) PMID:40113028; (TS19, RNA in situ) PMID:33234718; 2 more
- Dmrt2 (doublesex and mab-3 related transcription factor 2): (TS20, RNA in situ) PMID:35831953
- Krt17 (keratin 17): (TS21, immunohistochemistry) PMID:28817352
- Trp63 (transformation related protein 63): (TS22, immunohistochemistry) PMID:15361520
- Marveld2 (MARVEL (membrane-associating) domain containing 2): (TS20, RNA in situ) PMID:35831953
- Zfp750 (zinc finger protein 750): (TS20, RNA in situ) PMID:35831953
- Krt6a (keratin 6A): (TS21, immunohistochemistry) PMID:25704602
- Timp3 (tissue inhibitor of metalloproteinase 3): (TS20, RNA in situ) PMID:35831953
- Cdh3 (cadherin 3): (TS21, immunohistochemistry) PMID:9226036
- Ptgs2 (prostaglandin-endoperoxide synthase 2): (TS23, immunohistochemistry) PMID:14632179
- Cpm (carboxypeptidase M): (TS20, RNA in situ) PMID:35831953
- Cxcl14 (C-X-C motif chemokine ligand 14): (TS20, RNA in situ) PMID:35831953
- S100a4 (S100 calcium binding protein A4): (TS20, RNA in situ) PMID:7615639
- Krt6 (keratin 6): (TS21, immunohistochemistry) PMID:28817352; (TS22, immunohistochemistry) PMID:33715275
- Arhgap29 (Rho GTPase activating protein 29): (TS22, immunohistochemistry) PMID:28817352; (TS21, immunohistochemistry) PMID:28817352
- Tmem26 (transmembrane protein 26): (TS23, RNA in situ) PMID:21980401
- Cdh1 (cadherin 1): (TS21, immunohistochemistry) PMID:9226036; (TS22, immunohistochemistry) PMID:9226036; 1 more
- Pkp1 (plakophilin 1): (TS20, RNA in situ) PMID:35831953
- Acta2 (actin alpha 2, smooth muscle, aorta): (TS20, immunohistochemistry) PMID:35831953
- Krt8 (keratin 8): (TS22, immunohistochemistry) PMID:7544943; (TS23, immunohistochemistry) PMID:7544943; 3 more
- Spry1 (sprouty RTK signaling antagonist 1): (TS23, RNA in situ) PMID:24055172
- Esrp2 (epithelial splicing regulatory protein 2): (TS19, RNA in situ) PMID:33234718
- Ppl (periplakin): (TS20, RNA in situ) PMID:35831953
- Nog (noggin): (TS21, immunohistochemistry) PMID:25704602
- Lama3 (laminin, alpha 3): (TS17, immunohistochemistry) PMID:8081888
- Mfge8 (milk fat globule EGF and factor V/VIII domain containing): (TS22, RNA in situ) PMID:15951990; (TS22, immunohistochemistry) PMID:15951990
- Spry4 (sprouty RTK signaling antagonist 4): (TS23, RNA in situ) PMID:24055172
- Nebl (nebulette): (TS20, RNA in situ) PMID:35831953
- Tfap2b (transcription factor AP-2 beta): (TS20, RNA in situ) PMID:35831953
- Ep300 (E1A binding protein p300): (TS20, immunohistochemistry) PMID:10610021
- Krt15 (keratin 15): (TS20, immunohistochemistry) PMID:21373883; (TS21, immunohistochemistry) PMID:21373883; 3 more
- Esrp1 (epithelial splicing regulatory protein 1): (TS19, RNA in situ) PMID:33234718
- Spry2 (sprouty RTK signaling antagonist 2): (TS23, RNA in situ) PMID:24055172
- Crebbp (CREB binding protein): (TS20, immunohistochemistry) PMID:10610021
